# MP_ABNORMAL_NERVOUS_SYSTEM_ELECTROPHYSIOLOGY

Organism: Mus musculus
Source: MSigDB 2026.2.Mm, Mammalian Phenotype Ontology

any functional anomaly of the nervous system as it relates to conduction of electrical impulses

Members (341):
Dnajc12, Morc2a, Mbp, Aldh5a1, Gnaq, Erbin, Gjd2, Fgf14, Gabbr2, Nrcam, Fmr1, Nos2, Cacna1a, Dync1li1, Pcmt1, Nkx6-2, Slc9a9, Dnm1, Shank3, Clrn1, Foxo6, Gsg1l, Scn5a, Grin3a, Kcnmb4,
Slc2a1, Cacna1g, Gabbr1, Gnao1, Hcn2, Kcnh3, Pmp2, Slc26a5, Epb41l3, Cstb, Chrm3, Espn, Tfap2a, Thoc2, Gabrg2, Trpc5, Hnrnpu, Kcnc2, Supt16, mt-Nd6, Chrm1, Park7, Kcne3, Kcnj11, Per2,
Tspan7, Ugt8a, Kcnn3, Clcn2, Atp1a2, Frrs1l, Rgs2, Il1r1, Parl, Slc12a6, Lrrtm3, Insyn1, Cdh23, Gdap1, Slc6a3, Tecta, Entpd2, Hcn1, Dgkg, Usp7, Tmem87a, Drd4, Sbf2, Btbd9, Myo7a,
Fgfr1, Bckdk, Trpm2, Grm1, Tectb, Trpc2, Nos1ap, Prkn, Pkd2l1, Cox6a1, Sst, Pink1, Grm5, Ermn, Gria2, Glra2, Gprin3, Dnm2, Frmd5, Tcf4, Il6st, Creb1, Mrgprd, Ap3m2, Kcnk15,
Arhgef9, Ryr2, Abcd2, Per1, Kcnc1, Stmn1, Ptchd1, Slc5a3, Myo6, Slc17a8, Slc32a1, Etv1, Slc1a6, Hmox2, Plcl1, Coq8a, Oprm1, Thrb, Prx, Phyh, Grid2, Chd8, Pacsin1, Gsn, Atpsckmt,
Tnr, Runx3, Kcnn2, Kcnab1, Cntnap1, Kcnma1, Echs1, Gars1, Stoml1, Cfap276, Grik2, Mchr1, Lpin1, Gpr139, Kdm1a, Stmn2, Otoa, Mpz, Sstr1, Nf2, Nos1, Dagla, Plec, Ank3, Madd,
Chd7, Kcna1, Jakmip1, Ap3d1, Nefm, Kcnj16, Scn2b, Cd86, Kcnq5, Hivep2, Kalrn, Per3, Dhtkd1, Trpv1, Baiap3, Pdc, Htra2, Pcdh19, Hcn3, P2rx3, Lep, Gjb1, Scn1a, Dlgap4, Snap91,
Lgi1, Gpr156, Calb2, Scn8a, Kcnk9, Kcnh6, Gnpat, Cacna1i, Slc16a3, Slc17a7, Ndn, Senp2, Kcnk18, Bsn, Sptbn2, Fgd4, Septin8, Cacng2, Scn2a, Adcy8, Gabrb1, Mtmr2, Tnnt2, Pax8, Drd2,
Scn11a, Nalcn, Hcn4, Slc6a4, Rgs14, Gria4, Npas2, Asic2, Gpr88, Ighmbp2, Clock, Anxa11, Eps8l2, Ndrg1, Sh3rf2, Maoa, Gad1, Pde10a, Scn10a, Nacc1, Scamp5, Kcnk3, Nfasc, Tacr1, Stoml3,
Neurod1, Ccl2, Calb1, Nup155, Cdkl5, Sstr2, Myzap, Grxcr1, Lama2, Fzd2, Kcnt1, Nrg1, Kit, Tmem74, Plp1, Hcrt, Hspg2, Kcnq3, Kcnh8, Gpr45, Zfhx2, Kctd12, Sik3, Sh3tc2, Git1,
Gmppa, Elavl3, Als2, Slc2a3, Atp2b2, Trpc3, Cdr1os, Kcnj10, Cntnap2, Chrna3, Arc, Ccr10, Rai1, Kcnab2, Ebf2, Lrrk2, Shisa9, Kcnq2, Grik1, Gabrd, Chrna9, Sox2, C1ql1, Slc6a9, Lrrc4b,
Tph2, Kcna5, Arx, Scn4b, Lamp5, Trpc1, Mdga2, Cngb1, Hnrnph2, Mir96, Cul3, S1pr2, Lamb1, Egr2, Chn1, Pmp22, Chrnb2, Unc80, Dpp6, Lrsam1, Phf6, Trip12, Chrna4, Rem2, Gclm,
Fig4, Cacna2d2, Epm2a, Ctcf, Scn1b, Gabrb3, Trpc4, Klhl18, Kcnmb2, Cry1, Bdnf, Gabrr1, Gphn, Cacna1d, Scn9a, Pacsin2, Cacnb4, Whrn, Tafa4, Lepr, Kcna2, Atp1a3, Slc12a5, Otos, Parp10,
Hspb8, Map1b, Cacna1b, Canx, Nfkb1, Reep1, Grin1, Emx2, Gbx1, Glra1, Ube3a, Mecp2, Elfn1, Asic3, Abcd1, Shc1

Exact source: MP:0002272
